intermembrane sphingolipid transfer
Saccharomyces cerevisiae S288C, Gene Ontology annotations

The transport of sphingolipids between membranes in which a sphingolipid molecule is transported through an aqueous phase from the outer leaflet of a donor membrane to the outer leaflet of an acceptor membrane. This process does not require metabolic energy and can be either spontaneous or mediated by lipid transfer proteins (LTPs).

Identifier: GO:0120012
Parent terms: is a nitrogen compound transport; is a intermembrane lipid transfer
Aspect: biological process
Evidence codes: IMP mutant phenotype

Genes annotated directly (1):
- NPC2 (sterol transporter): involved in, IMP (part of microlipophagy) PMID:41850403
